# Sterile pyuria

Organism: Homo sapiens
Source: Human Phenotype Ontology gene annotations

Patients who routinely have greater than 20 leukocytes per microliter, but have abacterial urine, are said to have sterile pyuria.

Genes with this phenotype in their diseases (1):
- CLDN16 (claudin 16): renal hypomagnesemia 3 (OMIM:248250, 14/24)

Identifier: HP:0100586
Synonyms: Aseptic leukocyturia
Parent terms: is a Pyuria
